GO term: lipoprotein particle receptor activity
Species: Rattus norvegicus
Database: Gene Ontology annotations
Description: Combining with a lipoprotein particle and delivering the lipoprotein particle into the cell via endocytosis. A lipoprotein particle, also known as a lipoprotein, is a clathrate complex consisting of a lipid enwrapped in a protein host without covalent binding in such a way that the complex has a hydrophilic outer surface consisting of all the protein and the polar ends of any phospholipids.
Identifier: GO:0030228
Synonyms: lipoprotein receptor activity
Parent terms: is a cargo receptor activity
Child terms with annotated genes: low-density lipoprotein particle receptor activity (12); very-low-density lipoprotein particle receptor activity (4); high-density lipoprotein particle receptor activity (2); oxidised low-density lipoprotein particle receptor activity (3)
Aspect: molecular function
Evidence codes: IDA direct assay; IEA electronic annotation; ISO sequence orthology

Genes annotated directly (2):
- Apobr (apolipoprotein B receptor): enables, IEA; ISO
- Atp5f1b (ATP synthase F1 subunit beta): enables, IDA PMID:12511957

Further genes annotated to more specific terms (15):
Lrp10, Olr1, Stab1, Cd36, Lrp1b, Ldlr, Stab2, Scarb1, Cxcl16, Lrp6, Vldlr, Ildr1, Cd36l1, LOC134486712, Lrp8
